COLO677
Homo sapiens, Harmonizome dataset CCLE Cell Line Gene Expression Profiles

Set type: cell line
Association: gene-cell line associations by differential expression of gene across cell lines
Measurement: gene expression by microarray

High expression (638):
LTF, CALHM6, P2RX7, GIMAP8, NBR2, FAAH2, GALK2, ARHGAP26, ADCY1, TLR6, CYP2R1, ERCC6L2-AS1, TDRD10, NLRP11, OGT, UBXN4, LMAN1, TIGD7, TRIM52, ZNF621, EPRS1, SLC33A1, CCRL2, WHRN, SSR3,
PDP2, AFAP1-AS1, CX3CR1, C1orf87, CDYL, SERP1, GEMIN8, HSD17B8, YY2, TMEM267, DTWD1, EPCIP-AS1, RASA3, BTN3A1, HYOU1, SSR1, LOC100506388, LGMN, ZNF674, FICD, SLC9A9, MAF, LOC200772, CREG1, C2orf42,
SNAPC5, UFL1, ELK4, CDNF, TAS2R16, LOC100130357, MCTP1, PREB, ECPAS, DCAF8, NCAPG2, RASSF5, ANKRD31, OR5J2, PRDX4, TAS2R9, CYLD, TAS2R8, ERMN, NAT16, FBXO4, HSPA13, LOC100505797, RNF180, CD8B,
AOC3, PPIB, HSDL2, IFNB1, ERN1, LINC00470, UFM1, LCT, INIP, PQBP1, MIR29C, LMF1, FLJ31104, CIMAP1B, TTC28-AS1, ATP6AP2, KIF6, PIGN, PRORSD1P, SH3GLB2, SLC50A1, BTN3A3, CEP104, CDH18, ORMDL1,
KNTC1, ASB16-AS1, SNHG20, RNF187, LOC100129917, TBL1X, JSRP1, ODAD4, SMAP1, CCR2, CFAP53, HCG11, TNFRSF18, DUSP22, ALG2, CTSS, IGLL3P, ATF6, LOC100505666, CYBB, LOC100130691, TNRC6B, CBX4, GOLGB1, DNAJA3,
RUSF1, HAX1, ERLEC1, CHD2, TRIM11, MAPKAPK5-AS1, HAVCR2, PNPLA7, SYNGR4, TCN2, NKD2, TMC2, PIM2, TUBGCP6, GTPBP2, FOXP2, GOLPH3L, UGGT1, PPP1R3A, HHATL, COPE, IGSF10, CALML6, OFD1, ARIH2OS,
PKD1L1, PRDM5, FHAD1, MYDGF, SSR2, IGLV2-14, EZH1, INTS13, ITGB7, LEFTY2, KY, GUSBP11, SUPV3L1, TRADD, USP14, TAS2R10, METTL25B, ENO1-AS1, HTR1B, MTO1, BTN3A2, ECI1, HLCS, RCCD1, MCUR1,
POLR2J4, TMEM61, PRSS16, EEF2K, IARS1, WDR31, SLC2A5, STPG4, RAB3GAP1, PAN2, SELENOK, CDK5R1, CCND2, GDF9, HERPUD1, CLEC7A, TATDN3, ZNF461, ASIC3, NAA35, SPCS2, SIGLEC7, DMRT3, PVALB, GSPT1,
RTN3, MRPS18B, LOC100289098, RCC2, TCF4, HIVEP1, WDR45, LOC100129620, KRT36, ERCC4, TP53INP1, ADTRP, CCDC163, RIMOC1, LOC100131564, TXNDC15, SEC61B, SSR4, NAPG, CASP10, TSEN15, NFE2L1, TMEM268, SPRY3, ADGRG2,
TLR1, MCEE, COPA, METTL27, ADAM17, LOC100132735, CCDC62, SNX27, RPN1, PHC3, KLF11, TRIP13, SEC61A1, SNAI3, CCR5, MAP3K2, ANO9, SLC25A5-AS1, CCL1, LOC100506548, SLC38A5, PHYHIP, CEP128, KRTCAP2, ENOSF1,
ZRSR2, CD28, EIF3D, ZNF804B, METTL4, DICER1-AS1, AARS1, COPG1, DESI1, CD38, SPG21, CBX3P2, SNHG28, CAMKK2, CCPG1, STX17, CD8A, ANKRD23, SELPLG, SEL1L, ATG2B, ERP29, PRCD, PIK3CA, CAHM,
SLC13A4, CCDC112, LINC00467, FAM209A, ERC2-IT1, ZNF839, HARBI1, PHYKPL, COL4A3, CARNS1, TLR4, CYTH1, ADAP2, ALDH1L2, JMY, KLF15, ANKRD12, TMEM39A, HM13, DEFB129, FBXO16, SH3RF3, CRYBB1, CORO7, SCGB1D1,
ORAI2, EVI2B, TMEM168, CLIC2, XK, ANKRD36BP2, TAF1, CCDC39, THAP5, LOC646762, HTR2C, ENKD1, RBBP5, TK2, STX5, NOL8, CCT6B, TYMSOS, PYCR2, GK2, ARF1, TRIB3, CASP8, EFCAB12, ST20,
FBXL8, ZNF862, MIR4500HG, CCR1, ARHGAP4, LOC284578, INHBE, MIA2, EXOC3L4, P4HTM, IRF4, AOC2, SLC44A1, XIAP, RPL4, MTCP1, DNASE2, EDEM3, CACNA1D, BCL2, UBE4B, RGS6, SLC10A7, ELAC1, TENT5C,
UBA5, GATC, TMEM258, WDR70, CIRSR, GPR52, ALG9, PDIA4, XRCC2, OR10A4, SEC62, TENT5D, WFDC8, DNAJB9, GUSBP1, LOC100130872, ZNF37A, REPIN1, REPS2, CTNS, PBXIP1, ZSWIM6, CNTNAP4, ARFGAP3, RBBP4,
LPIN1, SRPRB, GRIK1-AS2, C5orf22, POLE3, UCHL5, NNT, IQCH, DDX59, AP5B1, LRRC39, EDEM1, KISS1R, ATXN1L, CFAP70, LARP1B, CDKN2B-AS1, ISCU, PDIA6, APOBEC3B, NPRL2, CCR3, CTH, IRAK1, CCDC57,
SLC30A7, DDOST, NADK, PARN, ZFYVE1, SPSB3, TKFC, POLR3GL, DYRK4, RSL1D1, ABHD1, MSTN, PREPL, MZB1, MIOX, PSD3, SYNM, TNFRSF25, SECISBP2L, PLPP5, STAT2, FKBP11, TYRO3P, CD163L1, PAQR6,
ATAD3C, ITIH4, MAP3K1, BICRAL, PATL2, DUSP28, RNASE6, UBIAD1, LOC648691, IGF2R, BACH1, AKAP3, DPP8, ZNF681, LY96, KLK15, GRK6, IFT38, TNFRSF10A-DT, FLVCR1-DT, SPAG5-AS1, CPEB4, CORIN, FKBP15, RC3H1,
ACER1, GON4L, TAFAZZIN, SYTL1, TRIM14, LOC100506124, ANKDD1A, RPH3A, PRRC1, AMDHD2, PIEZO1, SCAND2P, ANXA9, SSU72, ATRAID, RBM33, LOC100507424, SLC7A1, VIPR2, TERB2, SNRNP48, GNL3, NTHL1, NANS, AP3D1,
RFPL3S, ATG4A, DENND1B, GATAD2B, PRDX5, BTAF1, LIMD1, OCLM, THUMPD1, NSUN4, LOC154872, LOC100507599, UBN2, LONP1, UCK2, CCNL1, FHIT, MACROD1, GOLGA2P5, FKTN, HCG27, C12orf57, INPP4A, PTCH2, KLHL32,
KLF3, TMEM255A, HEXA-AS1, NIBAN1, CANX, MOGAT1, HERC1, LOC100507670, PLEKHG7, TMEM109, OTUD5, LMBRD2, TBL1XR1, FAM174B, CFLAR, LINC02145, PPP1R15B, MIA3, FLACC1, TBC1D29P, IL10RA, LINC01148, C3AR1, PRP4K, CROCCP3,
SRGAP3-AS2, DIS3L, ST6GALNAC4, TCHP, ASPHD2, XRN1, MARS1, TAS2R39, TBL1Y, OTX2, PIPOX, MTR, TXLNG, SMG1, NCSTN, CTAGE1, SLC6A9, PRSS3P2, XPOT, SPATA46, VHL, RPS6KA2, HDAC6, RSPH6A, OR51B6,
TPO, STT3A, FAM135A, FECH, LOC100507389, POLI, DSCR10, POMC, SDE2, MAGT1, LOC148413, MIEF1, GCNA, LTB, PALB2, TAS2R41, LOC100506473, MYO5A, MBOAT1, ATF2, ACTL8, ZNF263, TRPM8, LOC100507006, LOC400655,
PTPN18, RPRD2, ATP2A1, SLC35G3, MEX3C, SOS2, SMARCA2, SP1, RIOK3, FAM167A, N4BP2L2-IT2, ASS1, PDPK1, DNASE1L3, GHITM, SESN2, EEF1AKMT3, BTG4, SIL1, IFT27, KHDC4, TARS1, ADPGK, ELP1, ATP6V1E2,
ASXL3, NRDC, BUD23, SMAD4, LINC00309, RNF166, HESX1, TRAPPC2, APOL3, BTG2, RSL24D1, RCBTB2, ALDOB, FAM114A2, PEX11B, ABITRAM, TMED2, SUB1, STS, LOC401320, EXOC8, NUFIP2, AMIGO3, NFKB2, PCDH12,
FANCD2, TAF1L, MBLAC2, OMD, LOC284950, EDEM2, PSMG4, SMC2, MFN1, TARS2, PCAT4, CELF6, KHDC1

Low expression (240):
TP53BP2, C9orf85, SLC25A1, ARMC9, SAYSD1, CFAP36, CAPZA3, LPGAT1, HK1, TRAF3, WDFY1, PDP1, GLRX3, MUC12, TWSG1, MED15, IGLV4-60, CALM3, ANGPTL3, NFU1, SUPT20H, ABHD17B, UFD1, RTN4IP1, LOC643733,
MTG1, RACGAP1P1, MRPS28, PAFAH1B3, SPA17, PEX26, USP27X, NUB1, GNPNAT1, PANX1, WDR77, TUBB2A, PPP2R2D, DNAAF2, ATN1, ARHGAP35, PNMA1, HACE1, CDKN2C, HIC2, CDK5RAP2, SPINDOC, EI24, KDM6A, ARHGAP17,
ZNF32, CORO1B, CCNE1, SOX4, ADH5, ST3GAL4, LAMTOR1, TSPAN14, SMYD2, HMGCR, CD81, PBDC1, SNRPA, MAP4K4, MIER2, PIAS2, ZNF574, STARD3NL, CCNJ, DIRAS1, ZCCHC2, IGFBP1, TTC27, MRGBP, MAPK1,
ACAD9, VAT1, PTK2, SEPTIN11, FFAR4, SPTSSB, PJA1, VTI1B, ACTN1, PICALM, MARCKSL1, CASKIN2, MOV10, FAIM, CDC42BPB, CASP6, EIF4E2, CLTA, MARCHF4, FOXB1, PBX3, FAF1, ARMCX5-GPRASP2, KLHL22, SACK1D,
ATPAF1, YARS2, SH3RF1, ATP6V1E1, KLHL34, PDRG1, SERINC5, TUBGCP2, MRPL40, DNAJC5, BOD1L2, NPTN, LKAAEAR1, CEP41, DGCR2, FLJ31356, LOC100128239, BCL2L13, RRP8, SNX3, MNDA, H2AX, STRIP2, MAGED1, GAPDH,
GALNT11, PSMA7, AURKA, ZMYM1, ATG5, SCCPDH, CTSV, APLP1, DOK4, SPIN1, CNIH1, RAE1, GTPBP8, VCL, HEXIM1, GPR180, MOB1B, DCP1B, ACTN4, SPR, EMILIN1, SMIM20, PSMD8, ATP9A, PNKD,
HSPA1A, UBE2L3, HACD1, MBL1P, ALDH3B2, UBE2Q2, ZFTA, TRBV10-2, RELL2, GMFB, TUBB3, FRMPD1, MORN4, CEP70, SNX2, KDM5B, RANBP1, MTMR2, ZNF558, CYB5A, STAU1, MYH10, C8orf76, TSSK2, KBTBD7,
SPATA33, UBE2C, PHF23, ZNF283, PTPN12, HP, MED17, MCU, SQLE, SSBP4, SNX6, ZNF707, PAK4, PRDX1, ABCD3, TP53I3, PSRC1, STK3, EPHA3, MAPKAPK2, H1-5, ZNF254, PCAT6, ERCC6L, DBNL,
AP2S1, PANK2, TIMM23, CRIM1, SVBP, SIAE, CDKN3, IFNA6, ZNFX1, QRSL1, C1orf52, UBAP1, SEC14L4, USP46, SCRIB, STAM, SLC36A4, GSTO1, GRSF1, MFHAS1, CCT6A, DYNLL1, TRIM54, CSRP2, PBX4,
UBTD2, CCDC88A, ALDH7A1, MRPS6, ACOT7, STXBP5, GTF2F2, ISCA2, SPATA31F1, ZMIZ1, TLR5, IGF2BP2-AS1, INSYN2A, DHRSX, PFN4
